Organism: Mus musculus
Source: Mouse Genome Informatics, Mammalian Phenotype annotations of single-gene genotypes

Genes whose perturbation gives this phenotype (6):
- Adap1 (ArfGAP with dual PH domains 1): Adap1<tm1a(EUCOMM)Wtsi>/Adap1<tm1a(EUCOMM)Wtsi>
- Bach2 (BTB and CNC homology, basic leucine zipper transcription factor 2): Bach2<tm1a(EUCOMM)Wtsi>/Bach2<tm1a(EUCOMM)Wtsi>
- Cog6 (component of oligomeric golgi complex 6): Cog6<tm1a(EUCOMM)Wtsi>/Cog6<tm1a(EUCOMM)Wtsi>
- Fbxw26 (F-box and WD-40 domain protein 26): Fbxw26<tm1b(KOMP)Wtsi>/Fbxw26<tm1b(KOMP)Wtsi>
- Ferry3 (FERRY endosomal RAB5 effector complex subunit 3): D6Wsu163e<tm1b(EUCOMM)Wtsi>/D6Wsu163e<tm1b(EUCOMM)Wtsi>
- Tmem127 (transmembrane protein 127): Tmem127<tm1(KOMP)Wtsi>/Tmem127<tm1(KOMP)Wtsi>

Phenotype: decreased memory-marker NK cell number
reduction in the number of memory-marker NK cells with a CD44+ CD62L- phenotype
Identifier: MP:0013426
Synonyms: reduced memory-marker NK cell number
Parent terms: is a decreased NK cell number; is a abnormal memory-marker NK cell number
